protein kinase CK2 complex
Aspergillus nidulans FGSC A4, Gene Ontology annotations

A protein complex that possesses protein serine/threonine kinase activity, and contains two catalytic alpha subunits and two regulatory beta subunits. Protein kinase CK2 complexes are found in nearly every subcellular compartment, and can phosphorylate many protein substrates in addition to casein.

Identifier: GO:0005956
Synonyms: casein kinase II complex
Parent terms: is a intracellular protein-containing complex; is a serine/threonine protein kinase complex
Aspect: cellular component
Evidence codes: IBA biological aspect of ancestor; IEA electronic annotation

Genes annotated directly (3):
- ANIA_01272 (casein kinase II subunit beta family protein): part of, IBA; IEA
- ANIA_01485 (casein kinase II): part of, IBA
- ANIA_10546 (casein kinase II subunit beta): part of, IBA; IEA
